Organism: Homo sapiens
Source: Harmonizome
curated annotations of genes with biological processes

response to arsenite ion: DHX36, VCP, ZFAND1
propionyl-CoA catabolic process: NUDT7, NUDT8
  The chemical reactions and pathways resulting in the breakdown of propionyl-CoA. (Gene Ontology, GO_1902859)
pyridine nucleotide salvage: NAPRT
  Any process that generates a pyridine nucleotide, a nucleotide characterized by a pyridine derivative as a nitrogen base, from derivatives of them without de novo synthesis. (Gene Ontology, GO_0019365)
pronephros morphogenesis: HNF1A, HNF1B
adaptation of signaling pathway: ENTREP1
  The regulation of a signal transduction pathway in response to a stimulus upon prolonged exposure to that stimulus. (Gene Ontology, GO_0023058)
regulation of muscle hyperplasia: NANOS3
  Any process that modulates the frequency, rate or extent of muscle hyperplasia. (Gene Ontology, GO_0014738)
dGDP metabolic process: GUK1, NUDT18
  The chemical reactions and pathways involving dGDP, deoxyguanosine diphosphate, (2'-deoxyguanosine 5'-diphosphate). (Gene Ontology, GO_0046066)
diaphragm development: BASP1, DISP1, STRA6, TCF21, WT1
  The progression of the diaphragm over time from its initial formation to the mature structure. The diaphragm is a skeletal muscle that is responsible for contraction and expansion of the lungs. (Gene Ontology, GO_0060539)
regulation of metaphase plate congression: CDK1, DYNC1H1, MAD1L1, NUMA1, SPAG5, TTL
  Any process that modulates the rate, frequency, or extent of metaphase plate congression, the alignment of chromosomes at the metaphase plate, a plane halfway between the poles of the spindle. (Gene Ontology, GO_0090235)
positive regulation of macrophage fusion: ADAM9, DCSTAMP, TREM2, TYROBP
  Any process that activates or increases the frequency, rate or extent of macrophage fusion. (Gene Ontology, GO_0034241)
xylulose catabolic process: XYLB
  The chemical reactions and pathways resulting in the breakdown of xylulose, the ketopentose threo-2-pentulose. (Gene Ontology, GO_0005998)
protein K29-linked deubiquitination: OTUD6A, USP13, YOD1, ZRANB1
  A protein deubiquitination process in which a K29-linked ubiquitin chain, i.e. a polymer of ubiquitin formed by linkages between lysine residues at position 29 of the ubiquitin monomers, is removed from a protein. (Gene Ontology, GO_0035523)
Golgi vesicle docking: USO1
  The initial attachment of a Golgi transport vesicle membrane to a target membrane, mediated by proteins protruding from the membrane of the Golgi vesicle and the target membrane. (Gene Ontology, GO_0048211)
positive regulation of Wnt protein secretion: PTPN23, WLS
formaldehyde catabolic process: ADH5, ADH7
  The chemical reactions and pathways resulting in the breakdown of formaldehyde (methanal, H2C=O), the simplest aldehyde. (Gene Ontology, GO_0046294)
establishment of meiotic sister chromatid cohesion: RAD21, SMC1A, SMC3, STAG3
response to folic acid: FOLR2
  Any process that results in a change in state or activity of a cell or an organism (in terms of movement, secretion, enzyme production, gene expression, etc.) as a result of a folic acid stimulus. (Gene Ontology, GO_0051593)
fat-soluble vitamin biosynthetic process: BCO1, UBIAD1
  The chemical reactions and pathways resulting in the formation of any of a diverse group of vitamins that are soluble in organic solvents and relatively insoluble in water. (Gene Ontology, GO_0042362)
dAMP catabolic process: NT5C1A, PPY
metaphase/anaphase transition of meiosis I: CDC20
butyrate catabolic process: ACADS
  The chemical reactions and pathways resulting in the breakdown of butyrate, the anion of butyric acid. (Gene Ontology, GO_0046359)
response to thyrotropin-releasing hormone: TSHR
negative regulation of glomerulus development: BMP4
  Any process that decreases the rate, frequency or extent of glomerulus development, the progression of the glomerulus over time from its initial formation until its mature state. The glomerulus is a capillary tuft surrounded by Bowman's capsule in nephrons of the vertebrate kidney. (Gene Ontology, GO_0090194)
cementum mineralization: HACD1
  The process in which calcium salts, mainly carbonated hydroxyapatite, are deposited into the initial acellular cementum. (Gene Ontology, GO_0071529)
tyrosyl-tRNA aminoacylation: YARS1, YARS2
  The process of coupling tyrosine to tyrosyl-tRNA, catalyzed by tyrosyl-tRNA synthetase. In tRNA aminoacylation, the amino acid is first activated by linkage to AMP and then transferred to either the 2'- or the 3'-hydroxyl group of the 3'-adenosine residue of the tRNA. (Gene Ontology, GO_0006437)
mannosylation: DOLK, DPM1, DPM3, PIGB
  The covalent attachment of a mannose residue to a substrate molecule. (Gene Ontology, GO_0097502)
terpene metabolic process: BCO2
  The chemical reactions and pathways involving terpenes, any of a large group of hydrocarbons that are made up of isoprene (C5H8) units which may be cyclic, acyclic or multicyclic, saturated or unsaturated, and may contain various functional groups. (Gene Ontology, GO_0042214)
thyroid-stimulating hormone-secreting cell differentiation: BMP2
  The process in which a relatively unspecialized cell acquires specialized structural and/or functional features of a thyroid-stimulating hormone-secreting cell. A thyroid-stimulating hormone-secreting cell is a basophil cell of the anterior pituitary that produces thyroid-stimulating hormone, thyrotrophin. (Gene Ontology, GO_0060129)
inhibition of neuroepithelial cell differentiation: MSX1
  Any process that prevents the activation of neuroepithelial cell differentiation. Neuroepithelial cell differentiation is the process in which epiblast cells acquire specialized features of neuroepithelial cells. (Gene Ontology, GO_0002085)
cytosolic ciliogenesis: IQCB1, KIAA0753, RAB34, USP9X, WDR44

Collection: GO Biological Process Annotations 2025
